Gene list: H3K9me3_Rectal Mucosa
Species: Homo sapiens
Database: Harmonizome dataset Roadmap Epigenomics Histone Modification Site Profiles
Set type: histone modification site profile
Association: gene-histone modification site profile associations by modification of histone near gene in cell or tissue
Measurement: histone DNA-binding by ChIP-seq

Genes (30):
AKAP19, CDC27, CEP15, DCAF8L1, HYDIN, KLF14, KRTAP11-1, LOC285593, MCC, MIR127, MIR888, MSL3B, NKX3-2, OLIG3, OR2M4, OR4K14, PCDHB10, PCDHB11, PCDHB5, PHF2P1, PRB4, PRSS38, ROCK1P1, SBF1P1, SGCZ,
SLC7A14, SNORD115-47, SNX16, ZNF663P, ZSCAN12P1
